# NABP2 (nucleic acid binding protein 2)

Organism: Homo sapiens
Source: TransmiR v3, ChIP-seq

Level 1: binding at a predicted promoter (172):
hsa-mir-3180-5, hsa-mir-4442, hsa-mir-6511a-2, hsa-mir-3648-2, hsa-mir-3648-1, hsa-mir-10396a, hsa-mir-6842, hsa-mir-1231, hsa-mir-6724-4, hsa-mir-1206, hsa-mir-4440, hsa-mir-3677, hsa-mir-6796, hsa-mir-4666a, hsa-mir-4763, hsa-mir-3155a, hsa-mir-4797, hsa-mir-3919, hsa-mir-1302-10, hsa-mir-190a, hsa-mir-6770-2, hsa-mir-626, hsa-mir-10399, hsa-mir-10398, hsa-mir-1205,
hsa-mir-2467, hsa-mir-6724-2, hsa-mir-548f-3, hsa-mir-604, hsa-mir-10523, hsa-mir-3650, hsa-mir-550a-1, hsa-mir-6829, hsa-mir-7112, hsa-mir-25, hsa-mir-4441, hsa-mir-2861, hsa-mir-3908, hsa-mir-212, hsa-mir-6742, hsa-mir-548aq, hsa-mir-4731, hsa-mir-7845, hsa-mir-3913-2, hsa-mir-8076, hsa-mir-598, hsa-mir-4671, hsa-let-7i, hsa-mir-425, hsa-mir-3190,
hsa-mir-4677, hsa-mir-33b, hsa-mir-1184-1, hsa-mir-2355, hsa-mir-6529, hsa-mir-106b, hsa-mir-10394, hsa-mir-5584, hsa-mir-1248, hsa-mir-8075, hsa-mir-1233-1, hsa-mir-6724-3, hsa-mir-1301, hsa-mir-1234, hsa-mir-6716, hsa-mir-3960, hsa-mir-3134, hsa-mir-3180-1, hsa-mir-548t, hsa-mir-3658, hsa-mir-10401, hsa-mir-3143, hsa-mir-139, hsa-mir-9898, hsa-mir-4522,
hsa-mir-1288, hsa-mir-6724-1, hsa-mir-3183, hsa-mir-2276, hsa-mir-568, hsa-mir-6754, hsa-mir-7109, hsa-mir-4698, hsa-mir-4304, hsa-mir-12130, hsa-mir-12129, hsa-mir-6879, hsa-mir-6129, hsa-mir-4746, hsa-mir-5194, hsa-mir-6757, hsa-mir-9-3, hsa-mir-3671, hsa-mir-760, hsa-mir-219a-1, hsa-mir-616, hsa-mir-12133, hsa-mir-12127, hsa-mir-3180-3, hsa-mir-6755,
hsa-mir-4754, hsa-mir-3619, hsa-mir-938, hsa-mir-6859-2, hsa-mir-3153, hsa-mir-3688-2, hsa-mir-191, hsa-mir-6089-1, hsa-mir-4660, hsa-mir-1302-3, hsa-mir-10397, hsa-let-7a-3, hsa-let-7b, hsa-mir-3180-2, hsa-mir-6777, hsa-mir-10522, hsa-mir-3661, hsa-mir-612, hsa-mir-6090, hsa-mir-4785, hsa-mir-3678, hsa-mir-6870, hsa-mir-5188, hsa-mir-940, hsa-mir-5191,
hsa-mir-4669, hsa-mir-1976, hsa-mir-1302-2, hsa-mir-3913-1, hsa-mir-5692c-2, hsa-mir-3622a, hsa-mir-1303, hsa-mir-4750, hsa-mir-548ak, hsa-mir-9986, hsa-mir-4747, hsa-mir-10396b, hsa-mir-5696, hsa-mir-3188, hsa-mir-1289-1, hsa-mir-564, hsa-mir-1207, hsa-mir-5703, hsa-mir-197, hsa-mir-3178, hsa-mir-1225, hsa-mir-10392, hsa-mir-7155, hsa-mir-101-1, hsa-mir-12119,
hsa-mir-4469, hsa-mir-93, hsa-mir-7705, hsa-mir-132, hsa-mir-4794, hsa-mir-1179, hsa-mir-563, hsa-mir-5787, hsa-mir-4796, hsa-mir-4737, hsa-mir-7-2, hsa-mir-5684, hsa-mir-12115, hsa-mir-6131, hsa-mir-6505, hsa-mir-1538, hsa-mir-4492, hsa-mir-1302-9, hsa-mir-3180-4, hsa-mir-12122, hsa-mir-4515, hsa-mir-6886

Level 2: binding at a promoter supported by high-throughput data (403):
hsa-mir-659, hsa-mir-6770-1, hsa-mir-556, hsa-mir-6881, hsa-mir-4534, hsa-mir-6751, hsa-mir-4748, hsa-mir-3917, hsa-mir-7150, hsa-mir-6825, hsa-mir-761, hsa-mir-155, hsa-mir-6850, hsa-mir-4306, hsa-mir-185, hsa-mir-4651, hsa-mir-4738, hsa-mir-6804, hsa-mir-873, hsa-mir-7111, hsa-mir-3150a, hsa-mir-6865, hsa-mir-3909, hsa-mir-6843, hsa-mir-548b,
hsa-mir-630, hsa-mir-548h-3, hsa-mir-4636, hsa-mir-6822, hsa-mir-620, hsa-mir-7110, hsa-mir-1229, hsa-mir-1305, hsa-mir-6768, hsa-mir-3680-2, hsa-mir-6892, hsa-mir-1281, hsa-mir-1825, hsa-mir-6882, hsa-mir-6845, hsa-mir-1322, hsa-mir-6876, hsa-mir-6855, hsa-mir-4482, hsa-mir-624, hsa-mir-3922, hsa-mir-4648, hsa-mir-324, hsa-mir-607, hsa-mir-450a-1,
hsa-mir-664b, hsa-mir-103a-2, hsa-mir-6739, hsa-mir-1908, hsa-mir-4688, hsa-mir-8077, hsa-mir-4448, hsa-mir-6787, hsa-mir-550a-2, hsa-mir-4655, hsa-mir-593, hsa-mir-6861, hsa-mir-4720, hsa-mir-4512, hsa-let-7d, hsa-mir-4999, hsa-mir-4722, hsa-mir-586, hsa-mir-6836, hsa-mir-138-1, hsa-mir-30a, hsa-mir-196a-1, hsa-mir-33a, hsa-mir-4452, hsa-mir-548ar,
hsa-mir-6806, hsa-mir-1296, hsa-mir-1285-1, hsa-mir-6759, hsa-mir-4663, hsa-mir-1302-4, hsa-mir-339, hsa-mir-6837, hsa-mir-6888, hsa-mir-4668, hsa-mir-1236, hsa-mir-634, hsa-mir-4745, hsa-let-7f-1, hsa-mir-3176, hsa-mir-4684, hsa-mir-762, hsa-mir-4723, hsa-mir-4755, hsa-mir-6791, hsa-mir-3611, hsa-mir-8066, hsa-mir-590, hsa-mir-4470, hsa-mir-6835,
hsa-mir-7976, hsa-mir-887, hsa-mir-3163, hsa-mir-4672, hsa-mir-3941, hsa-mir-6079, hsa-mir-4312, hsa-mir-1306, hsa-mir-326, hsa-mir-3179-1, hsa-mir-3173, hsa-mir-7106, hsa-mir-1180, hsa-mir-6512, hsa-mir-6856, hsa-mir-3654, hsa-mir-5091, hsa-mir-6819, hsa-mir-6816, hsa-mir-671, hsa-mir-5001, hsa-mir-5088, hsa-mir-6838, hsa-mir-922, hsa-mir-6772,
hsa-mir-4449, hsa-mir-548a-3, hsa-mir-638, hsa-mir-623, hsa-mir-611, hsa-mir-6844, hsa-mir-1302-11, hsa-mir-6862-2, hsa-mir-637, hsa-mir-6734, hsa-let-7g, hsa-mir-1273d, hsa-mir-3171, hsa-mir-6871, hsa-mir-3614, hsa-mir-5706, hsa-mir-3179-4, hsa-mir-744, hsa-mir-576, hsa-mir-4659a, hsa-mir-1273g, hsa-mir-5690, hsa-mir-6070, hsa-mir-6827, hsa-mir-4784,
hsa-mir-5587, hsa-mir-5697, hsa-mir-6771, hsa-mir-3940, hsa-mir-6506, hsa-mir-1255a, hsa-mir-4499, hsa-mir-621, hsa-mir-1276, hsa-mir-548ac, hsa-mir-6853, hsa-mir-640, hsa-mir-6783, hsa-mir-625, hsa-mir-4525, hsa-mir-6728, hsa-mir-6770-3, hsa-mir-4798, hsa-mir-503, hsa-mir-4782, hsa-mir-1292, hsa-mir-5000, hsa-mir-4653, hsa-mir-6866, hsa-mir-641,
hsa-mir-589, hsa-mir-943, hsa-mir-583, hsa-mir-619, hsa-mir-6767, hsa-mir-562, hsa-mir-491, hsa-mir-2909, hsa-mir-3162, hsa-mir-5089, hsa-mir-5010, hsa-mir-210, hsa-mir-5090, hsa-mir-4438, hsa-mir-6849, hsa-mir-4637, hsa-mir-27a, hsa-mir-3140, hsa-mir-548s, hsa-mir-4654, hsa-mir-6743, hsa-mir-3605, hsa-mir-22, hsa-mir-4771-2, hsa-mir-6840,
hsa-mir-3137, hsa-mir-5192, hsa-mir-555, hsa-mir-1913, hsa-mir-6769a, hsa-mir-4701, hsa-mir-28, hsa-mir-3115, hsa-mir-4787, hsa-mir-6797, hsa-mir-3121, hsa-mir-340, hsa-mir-5572, hsa-mir-5582, hsa-mir-7974, hsa-mir-548d-1, hsa-mir-1268b, hsa-mir-601, hsa-mir-4786, hsa-mir-140, hsa-mir-628, hsa-mir-4519, hsa-mir-484, hsa-mir-6780a, hsa-mir-6514,
hsa-mir-198, hsa-mir-647, hsa-mir-1273f, hsa-mir-4422, hsa-mir-6848, hsa-mir-6776, hsa-mir-4744, hsa-mir-597, hsa-mir-5581, hsa-mir-3146, hsa-mir-6812, hsa-mir-876, hsa-mir-877, hsa-mir-6821, hsa-mir-4639, hsa-mir-6124, hsa-mir-3161, hsa-mir-6799, hsa-mir-6803, hsa-mir-636, hsa-mir-450a-2, hsa-mir-6830, hsa-mir-4685, hsa-mir-3684, hsa-mir-4761,
hsa-mir-658, hsa-mir-544b, hsa-mir-6832, hsa-mir-6793, hsa-mir-6741, hsa-mir-609, hsa-mir-1343, hsa-mir-6859-3, hsa-mir-4799, hsa-mir-4479, hsa-mir-937, hsa-mir-92b, hsa-mir-578, hsa-mir-3666, hsa-mir-6515, hsa-mir-7-1, hsa-mir-558, hsa-mir-4803, hsa-mir-6732, hsa-mir-4315-2, hsa-mir-30c-2, hsa-mir-3680-1, hsa-mir-4775, hsa-mir-1294, hsa-mir-939,
hsa-mir-551b, hsa-mir-30c-1, hsa-mir-4762, hsa-mir-4751, hsa-mir-32, hsa-mir-6762, hsa-mir-3193, hsa-mir-6781, hsa-mir-1539, hsa-mir-5695, hsa-mir-101-2, hsa-mir-6775, hsa-mir-5095, hsa-mir-542, hsa-mir-6766, hsa-mir-6740, hsa-mir-1909, hsa-mir-320a, hsa-mir-567, hsa-mir-30e, hsa-mir-6802, hsa-mir-3936, hsa-mir-4729, hsa-mir-103a-1, hsa-mir-574,
hsa-mir-5687, hsa-mir-6847, hsa-mir-614, hsa-mir-6801, hsa-mir-3609, hsa-mir-648, hsa-mir-765, hsa-mir-6874, hsa-mir-5586, hsa-mir-31, hsa-mir-1182, hsa-mir-3653, hsa-mir-5585, hsa-mir-6859-1, hsa-mir-4774, hsa-mir-95, hsa-mir-4263, hsa-mir-450b, hsa-mir-3651, hsa-mir-4444-1, hsa-mir-6786, hsa-mir-5006, hsa-mir-6818, hsa-mir-424, hsa-mir-1914,
hsa-mir-548at, hsa-mir-3944, hsa-mir-4320, hsa-mir-4644, hsa-mir-6810, hsa-mir-4434, hsa-mir-107, hsa-mir-6778, hsa-mir-591, hsa-mir-6808, hsa-mir-6807, hsa-mir-8073, hsa-mir-3652, hsa-mir-4777, hsa-mir-632, hsa-mir-4458, hsa-mir-128-1, hsa-mir-5096, hsa-mir-1226, hsa-mir-3128, hsa-mir-4498, hsa-mir-3133, hsa-mir-3657, hsa-mir-4523, hsa-let-7a-1,
hsa-mir-1273c, hsa-mir-6877, hsa-mir-3973, hsa-mir-4633, hsa-mir-4749, hsa-mir-1204, hsa-mir-6125, hsa-mir-4315-1, hsa-mir-6511b-1, hsa-mir-6820, hsa-mir-4326, hsa-mir-24-2, hsa-mir-3618, hsa-mir-1238, hsa-mir-30d, hsa-mir-4647, hsa-mir-4730, hsa-mir-600, hsa-mir-8064, hsa-mir-548e, hsa-mir-6852, hsa-mir-4453, hsa-mir-30b, hsa-mir-4804, hsa-mir-4274,
hsa-mir-6729, hsa-mir-6509, hsa-mir-6511b-2, hsa-mir-4517, hsa-mir-4676, hsa-mir-6864, hsa-mir-6511a-1, hsa-mir-7108, hsa-mir-3138, hsa-mir-4700, hsa-mir-4779, hsa-mir-3942, hsa-mir-3620, hsa-mir-378d-2, hsa-mir-3181, hsa-mir-6508, hsa-mir-6862-1, hsa-mir-7161, hsa-mir-4657, hsa-mir-4721, hsa-mir-1278, hsa-mir-4504, hsa-mir-3177, hsa-mir-8055, hsa-mir-4467,
hsa-mir-23a, hsa-mir-151a, hsa-mir-3939
